Organism: Homo sapiens
Source: Harmonizome dataset Pathway Commons Protein-Protein Interactions
Set type: interacting protein
Association: protein-protein associations from low-throughput or high-throughput protein-protein interaction data
Measurement: association by data aggregation

Genes (3):
IRF9 TLE1 TLE2

Gene set: VENTX
VENT homeobox. This gene encodes a member of the Vent family of homeodomain proteins. The encoded protein may function as a transcriptional repressor and be involved in mesodermal patterning and hemopoietic stem cell maintenance. Multiple pseudogenes exist for this gene. A transcribed pseudogene located on chromosome X may lead to antigen production in certain melanomas. [provided by RefSeq, Jul 2008] (NCBI Entrez Gene Database, 27287)
Link: http://www.ncbi.nlm.nih.gov/gene/27287
